TRAPPC11 (Homo sapiens): relations recorded in MSigDB transcription factor motif sets

TRAPPC11 has its expression controlled by ELK1; ETS1; ETS2; TFAP4.